# Menstrual spotting

Organism: Homo sapiens
Source: Enrichr library DisGeNET
Set type: genes associated with a disease
Resource: https://www.disgenet.org

Genes (11):
NTRK1 CSF1R SRRM1 STAT5A NRP1 KCNJ11 KITLG STING1 IGF1 KIT EDNRB
